Gpr82
Mus musculus, miEAA, miRTarBase mature

microRNAs (3):
mmu-miR-875-3p mmu-miR-590-3p mmu-miR-1936
